microRNA set: NWD1
Species: Homo sapiens
Database: miEAA, miRTarBase mature

microRNAs (72):
- hsa-miR-1228-3p
- hsa-miR-1234-3p
- hsa-miR-1247-3p
- hsa-miR-125a-3p
- hsa-miR-1281
- hsa-miR-129-5p
- hsa-miR-1297
- hsa-miR-140-3p
- hsa-miR-1468-3p
- hsa-miR-1976
- hsa-miR-203a-5p
- hsa-miR-26a-5p
- hsa-miR-26b-5p
- hsa-miR-29a-5p
- hsa-miR-3064-5p
- hsa-miR-3123
- hsa-miR-3149
- hsa-miR-3154
- hsa-miR-345-5p
- hsa-miR-3680-3p
- hsa-miR-378a-5p
- hsa-miR-3925-5p
- hsa-miR-3934-5p
- hsa-miR-411-5p
- hsa-miR-4279
- hsa-miR-4284
- hsa-miR-4297
- hsa-miR-4465
- hsa-miR-4485-5p
- hsa-miR-450b-5p
- hsa-miR-4638-5p
- hsa-miR-4659a-5p
- hsa-miR-4659b-5p
- hsa-miR-4772-3p
- hsa-miR-4776-3p
- hsa-miR-497-3p
- hsa-miR-498-5p
- hsa-miR-5003-3p
- hsa-miR-500a-3p
- hsa-miR-507
- hsa-miR-5197-5p
- hsa-miR-548aa
- hsa-miR-548aj-5p
- hsa-miR-548ap-3p
- hsa-miR-548au-3p
- hsa-miR-548aw
- hsa-miR-548d-3p
- hsa-miR-548f-5p
- hsa-miR-548g-5p
- hsa-miR-548t-3p
- hsa-miR-548v
- hsa-miR-548x-5p
- hsa-miR-557
- hsa-miR-5581-5p
- hsa-miR-5590-5p
- hsa-miR-640
- hsa-miR-6504-5p
- hsa-miR-6513-3p
- hsa-miR-6741-3p
- hsa-miR-6747-3p
- hsa-miR-6770-5p
- hsa-miR-6778-3p
- hsa-miR-6790-3p
- hsa-miR-6821-3p
- hsa-miR-6832-5p
- hsa-miR-6890-3p
- hsa-miR-7107-5p
- hsa-miR-764
- hsa-miR-767-5p
- hsa-miR-8062
- hsa-miR-885-5p
- hsa-miR-935
